CUL2
Homo sapiens, Harmonizome dataset Pathway Commons Protein-Protein Interactions

cullin 2.  (NCBI Entrez Gene Database, 8453)

Link: http://www.ncbi.nlm.nih.gov/gene/8453
Set type: interacting protein
Association: protein-protein associations from low-throughput or high-throughput protein-protein interaction data
Measurement: association by data aggregation

Genes (895):
KBTBD7, TARDBP, YKT6, FASN, RCBTB1, RPS6, YBX1, RPL26, RAC2, PALM2AKAP2, SYNCRIP, TALDO1, KLHL12, SLC25A3, MYO1B, OLA1, PPP1R12A, DFFB, ANPEP, VPS35, SNRPC, PJA2, BIRC2, TRIP11, UBR4,
PTP4A3, COPB1, RPL7, EHD1, RTCB, SNRPD2, BCL7C, SH3GLB2, COG6, TOP2A, SAP130, FBXO44, ARRB1, KLHL24, EIF5A, CRBN, CCT6A, PFKFB2, RNPS1, CRY1, CISH, OSBP, RPS27A, TCEAL4, RPS4X,
TBC1D15, SRP68, NEDD4, CBS, AMFR, PLA2G4A, NUCB2, PIP4K2C, UBR5, VAT1, POGLUT2, HNRNPF, TTC39B, RBM39, HSP90AA1, SNRPD3, POLR2A, RAN, MCM3, FANCI, SNRNP200, SRP72, ZER1, WDR48, ABL1,
RIT1, LSM2, CKS1B, GSTP1, HNRNPDL, CUL1, HSPA1L, RPS2, LDHB, AGL, MYH11, MYL12A, UBR1, BAG6, DYNC1H1, GNL3L, TUBA1C, ARFGEF2, COPG2, CLPB, NUDT1, RPLP1, PDCD5, TARS1, FAF1,
UBA52, KHSRP, DDX17, TUBB4B, SENP8, MRTO4, RPS27, UHRF1, HNRNPC, KRT78, RAB10, FBXL2, RPL10A, TNPO2, FIS1, NKAPL, GPS2, SNX24, CTPS1, TSLIG3A, CCT2, NPM1, DNAJB6, FLNA, PPIL1,
COL1A1, CDKN2A, AIMP1, PABPC1, XRCC6, TRIM28, STUB1, PAICS, BZW2, FAM199X, DDX56, KRT16, TRA2B, UBQLN1, MSANTD4, CAPZA2, DCUN1D5, APPBP2, MVB12A, FBXO7, ASB2, UBR2, HSPA8, BRWD1, SNRPB,
UBB, MYL6, COPS7B, UBXN1, SNRNP70, FANCD2, USP11, RPL12, FBXO46, ARID1A, BACH1, NAP1L1, RPS9, FLYWCH1, SERPINB1, NR3C1, UBC, KLHL18, HSPD1, RER1, CLTC, VHL, TF, SKP1, NADSYN1,
FUS, RELA, ERCC4, SPTBN1, ATP6V1H, FBXW9, ELOC, IQGAP1, HNRNPM, ECPAS, MYO6, ZYG11B, KLC3, KDM3A, APOD, GDI1, CAPZB, ACLY, SERPINB12, MSH2, DES, MSX1, SAV1, LAP3, RNF187,
MCM5, USP25, CBFB, YWHAH, DAZAP1, KRT71, HNRNPH3, PALS1, RPS8, RPL27A, RAB7A, RAB8B, RPLP0, CEP55, FNTB, TFCP2, TIPIN, TUBB, DNAJB2, PLIN3, KRT13, HIKESHI, BTBD9, GPS1, COPS9,
FLNC, RPS20, SNRPD1, RANBP2, TAF1, CAMSAP3, COPS4, PRC1, XPO5, YBX3, SNX2, MAP7, DRG1, DDX5, LOXL1, ACTN1, RPL23, ASAH1, HNRNPUL1, COG1, EZR, ELOB, BET1, CUL5, MCM4,
DCUN1D3, CASP14, CFL1, CLASP1, CCT3, RPL38, HNRNPK, PFKM, TMPO, DDB1, RPS24, LENG1, LAGE3, TCEAL2, TNRC6B, SRSF3, MYH10, PDCD6, ACTBL2, TUBB1, ILF2, UBE3A, RAC3, CSTA, MED30,
PRPS2, TRIM9, CEP152, GTSE1, ASF1A, KNTC1, COPG1, FBXO22, RBFOX2, LGALS3BP, ACTA2, CCDC22, KLHDC10, FN1, MAPK6, PRPF39, DSP, MROH1, CPSF6, FEM1B, MARCKS, RASAL2, PFKP, CTSD, CES2,
KLHL22, PPP1R21, RAB11A, FEM1A, NEDD8, THOC2, ARNT, SDHA, KLHDC3, UPF2, EEF1A2, ACTB, EEF1B2, ESS2, SUMO3, WDR5, XRCC5, ACTG1, EEF1G, HNRNPH2, DNAJC7, ILF3, PEPD, NAE1, KRT1,
TERF2, HUWE1, CARM1, WDR41, POP7, TIAL1, DCTN2, FOS, HNRNPAB, LTN1, VAC14, ALDOA, SRSF7, H1-3, PCNA, ZSWIM8, RPL30, SMAD6, RPS13, DPYSL3, BCAS2, MTHFD1, STOM, ANXA11, HEY1,
KLHL8, STRN3, PPP6R3, PKM, HNRNPD, SACK1H, ENO2, SMG1, FLG2, KLC4, ARF1, CSNK1D, YAE1, DNM2, MYH14, GAPDH, RAC1, TUBB2A, KLHDC2, UBA1, H1-2, SNRPA, SPTAN1, SEM1, SHKBP1,
CLTA, GET4, SGTA, KLHL13, SLC25A5, RNMT, RPL11, PLEK2, BOLA2, PRKCA, HTT, NCOR1, PPP2R1A, DCAF4, NFRKB, XPO7, SQSTM1, RBM14, MSN, SSRP1, SRSF6, SERPINB6, KRT9, SNRPF, ASB4,
RPS14, SSBP1, ARID1B, HNRNPR, SMPD4, ST13, RPS25, RPL35A, COMMD1, SERPINE1, CDK2, CCDC59, SUPT16H, DDX3X, MX1, CCT6B, YWHAZ, LIN7C, STARD10, TNRC6C, VPS13B, IQGAP3, SNAP29, RPL36, KLHL15,
PSME3, EMG1, ARL8B, ARCN1, GPA33, HNRNPA1, KARS1, COPS5, C1orf35, BABAM2, SEC23A, TIMM44, MAP7D2, FBXW11, WDR77, EIF2A, RPS18, HNRNPU, VBP1, TOPBP1, NACA, HOXA9, SOCS1, ST13P4, ENO1,
SEC13, CD9, YIPF1, CELF2, CCT7, SRP19, LSM14A, COPS7A, SNW1, CASP3, COPB2, PFKFB3, FIG4, PPIA, VSNL1, C1QBP, NARS1, RACK1, CTNNA1, FLG, EEF1D, STAT3, NEFM, AP3S1, RPS3,
RPL3, RPL21, HSPA1B, UBE2D1, AMBRA1, COA5, RPLP2, RPS3A, AIFM1, CSE1L, AKAP8L, SEC16A, SCP2, PER1, RPL29, RPL13, DNAAF5, TUFM, DVL2, PFKL, SEC24B, TNPO1, PLOD1, ACTR1A, DDA1,
TRIM44, HMMR, TRMT112, STK3, PPFIA1, RPRD1A, HNRNPA2B1, FEM1C, EEF2, TAF15, MLPH, KCTD5, MPDZ, COPS8, MYO1E, AHCYL2, S100A9, HSPA9, BZW1, FIP1L1, LGALS4, NUP155, DNAJC9, MYH9, FAM110B,
GFAP, RPL22, RBX1, FBXW8, MYL6B, NUP88, CAB39, BTG3, HMGB1, TFG, RPL31, COPS2, PRDX1, CIRBP, PRPF19, IQGAP2, MAPK3, AR, SRP14, DCUN1D2, HOXB9, RNF126, RBM3, GLDC, CUL4A,
SKP2, PCMTD2, MYL12B, HSPA5, PRMT5, PTER, PIAS1, LARP1, DNAJA1, UFD1, BTBD2, ACACA, GIPC1, KRT6C, ZMAT5, TBC1D4, SEPTIN7, BAG4, NTPCR, CUL3, ELAVL1, RBM4, ERCC8, PDIA3, DHX15,
EMD, PRMT1, MCC, KRT76, TBC1D17, ATP6V1B2, TXN, DTYMK, SERPINB3, RAB5B, MTA2, EEF1A1, BTBD1, EPB41L2, SCN1A, DLG3, FAF2, NUP50, BCL2L11, CNOT12, SNRPE, RPL8, DNAJA2, TAGLN2, MINPP1,
WDR26, MYO1C, CAD, RPL5, SMC3, MRM3, SNX3, H4C6, KPNB1, RNPC3, EGFLAM, SLC16A1, CYFIP1, CFAP300, ESYT1, SF3B3, VCP, TFE3, RPS15A, HNF4A, KEAP1, PRDX4, DTL, HNRNPCL1, COASY,
TUT4, DDX1, MORC2, CHAF1A, PRAME, UBE4B, MAGED1, CUL4B, DCD, PRPF31, EXOC4, PSMD4, PARP14, YWHAG, RPS28, TMCC3, COX5B, GLMN, EWSR1, PABPC4, ANKRD39, ARHGAP1, KCTD3, SNRNP35, GDPD3,
KIF5B, SDHB, RPS23, MTHFSD, DHX9, LRCH2, PHGDH, NSFL1C, SF3B5, PCBP2, DCUN1D1, GNE, DAPK1, TP53, NPLOC4, RAE1, COG4, KLF16, TOPORS, OBSL1, SMARCA5, KRT75, SRSF2, RLIM, YWHAQ,
PTBP3, ASPRV1, HNRNPA3, DNAJC10, ARHGEF11, UNC45A, SEPTIN2, MAGEA6, H2AX, RPL18, ARHGDIB, SET, PTPN14, KRT14, KLHL20, VWA7, SERPINB4, KLF4, CDC42, SERBP1, KRT5, FAM110C, HNRNPA0, KRT24, PLS3,
TRIP13, IPO5, LRR1, RPS16, UCHL3, DERL2, RPL19, CSNK1E, DCAF7, H2BC21, P4HB, PRKDC, PRDX3, PTOV1, XPOT, HIF1A, HDAC3, COP1, CCDC8, LDHA, TTN, RPS11, PLCD3, TMED10, RAB23,
PDCD7, FBF1, RPL15, GMPS, GH1, DCAF1, RAB1A, MKI67, SRI, QPCT, ARL1, UPF1, COPA, CAPG, RAMAC, PIAS2, SACK1D, ALYREF, TLN1, PABPN1, DDB2, SACK1B, SH3GLB1, CAND1, SAMHD1,
ANXA2, DNMT3B, USP9X, RPL7A, FARP2, RPS19BP1, LUC7L3, IGF2BP1, TKFC, RAB5C, DSTN, WDR11, NCKAP1, GATAD2A, TUBA4A, MYO1F, JUP, HOXC8, MZT2B, ASH2L, IER3IP1, STAT1, UBE2M, HARS1, ABCF1,
CDC23, USP9Y, UBE2O, HOXC9, OSGEP, MKNK2, DSG1, ANXA7, RPL4, AP3B1, COPS6, KRT10, COPZ1, XPO1, AHCYL1, LASP1, MARK2, RABAC1, RPL27, AGR2, CMBL, PDXK, ARHGEF4, TIA1, RPL28,
TPM3, ADAM22, GRSF1, KAT2A, RPL23A, GPN1, GCN1, DLC1, EFHD2, LRRC14, RNF7, NDRG1, ADRB2, PLS1, AGO2, ZW10, RSU1, TP53I3, PLK1, CUL7, SKA3, SSB, TCEAL1, PFDN5, HSP90B1,
PSMD2, CLTCL1, COPS3, STOX2, RPS10, KRT6A, HNRNPH1, RPL14, MAPK8, TUBA1A, AP1B1, ZNF768, KLHL42, ACSS2, PATJ, DCAF11, PCMT1, RPL6, ELMO1, PPIB, IPO4, BRAP, FBXO17, G6PD, KRT2,
SMARCB1, FLNB, RAB11B, FBXO11, DCUN1D4, KLHL9, PCBP1, PRDX2, DYNLL2, NUDCD3, ANAPC10, UBL4A, CAPZA1, MED8, PYGB, HSP90AB1, MAZ, ZRANB3, TBL1XR1, NUP214, HRNR, FUBP1, RPS26, SNX22, NONO,
RPL24, NUCLEOLIN, PRPF3, BRWD3, RPS7, OXSR1, TOR1AIP2, RTRAF, RCC2, USP7, ACSL4, SEPTIN9, C11orf58, TRIM33, IRS4, BPNT1, UBXN7, TPT1, TIMM13, SRSF1
